Disease: Meier-Gorlin syndrome 2
Species: Xenopus tropicalis
Database: Alliance of Genome Resources disease annotations
Description: A Meier-Gorlin syndrome that has material basis in homozygous or compound heterozygous mutation in the ORC4 gene on chromosome 2q23.
Identifier: DOID:0080513
Synonyms: MGORS2; ORC4-related condition; ORC4-RELATED DISORDERS
Parent terms: is a autosomal recessive disease; is a Meier-Gorlin syndrome
Evidence codes: IEA electronic annotation

Associated genes (1):
- orc4 (origin recognition complex subunit 4): implicated via orthology, IEA based on ORC4 (Hsa), Orc4 (Dme)
